# TESC-AS1

Organism: Homo sapiens
Source: Enrichr library lncHUB lncRNA Co-Expression
Set type: genes whose expression correlates most with the named gene across public RNA-seq samples
Resource: https://amp.pharm.mssm.edu/lnchub/

Genes (100):
- SDS (serine dehydratase)
- NDUFB1 (NADH:ubiquinone oxidoreductase subunit B1)
- KRTCAP2 (keratinocyte associated protein 2)
- OR2B11 (olfactory receptor family 2 subfamily B member 11)
- NDUFA7 (NADH:ubiquinone oxidoreductase subunit A7)
- UQCRQ (ubiquinol-cytochrome c reductase complex III subunit VII)
- SPATA2L (spermatogenesis associated 2 like)
- PPP1R3G (protein phosphatase 1 regulatory subunit 3G)
- ECI1 (enoyl-CoA delta isomerase 1)
- MRPL43 (mitochondrial ribosomal protein L43)
- IDUA (alpha-L-iduronidase)
- POLR2J (RNA polymerase II subunit J)
- OR52B2 (olfactory receptor family 52 subfamily B member 2)
- MED11 (mediator complex subunit 11)
- ABHD14A (abhydrolase domain containing 14A)
- PCBD1 (pterin-4 alpha-carbinolamine dehydratase 1)
- OR4D11 (olfactory receptor family 4 subfamily D member 11)
- OR1K1 (olfactory receptor family 1 subfamily K member 1)
- SDSL (serine dehydratase like)
- MYG1 (MYG1 exonuclease)
- BBLN (bublin coiled coil protein)
- C12orf43 (chromosome 12 open reading frame 43)
- ATP5F1D (ATP synthase F1 subunit delta)
- OR6Y1 (olfactory receptor family 6 subfamily Y member 1)
- ELOB (elongin B)
- OR5C1 (olfactory receptor family 5 subfamily C member 1)
- ZNF444 (zinc finger protein 444)
- NDUFB8 (NADH:ubiquinone oxidoreductase subunit B8)
- TMUB1 (transmembrane and ubiquitin like domain containing 1)
- PPP1R16A (protein phosphatase 1 regulatory subunit 16A)
- FBXL15 (F-box and leucine rich repeat protein 15)
- C9orf57 (chromosome 9 open reading frame 57)
- DUSP21 (dual specificity phosphatase 21)
- NDUFA2 (NADH:ubiquinone oxidoreductase subunit A2)
- NME7 (NME/NM23 family member 7)
- GPT (glutamic--pyruvic transaminase)
- ZFPM1 (zinc finger protein, FOG family member 1)
- BLOC1S1 (biogenesis of lysosomal organelles complex 1 subunit 1)
- C22orf15 (chromosome 22 open reading frame 15)
- MRPL34 (mitochondrial ribosomal protein L34)
- DPM3 (dolichyl-phosphate mannosyltransferase subunit 3, regulatory)
- ATP5MK (ATP synthase membrane subunit k)
- UQCC6 (ubiquinol-cytochrome c reductase complex assembly factor 6)
- CYSTM1 (cysteine rich transmembrane module containing 1)
- OR10G3 (olfactory receptor family 10 subfamily G member 3)
- ARL6IP4 (ARF like GTPase 6 interacting protein 4)
- TESC (tescalcin)
- COX6B1 (cytochrome c oxidase subunit 6B1)
- OR2T3 (olfactory receptor family 2 subfamily T member 3)
- FKBP2 (FKBP prolyl isomerase 2)
- KGD4 (alpha-ketoglutarate dehydrogenase subunit 4)
- EMC6 (ER membrane protein complex subunit 6)
- GOT1 (glutamic-oxaloacetic transaminase 1)
- HINT2 (histidine triad nucleotide binding protein 2)
- CLRN2 (clarin 2)
- CTH (cystathionine gamma-lyase)
- MRPL57 (mitochondrial ribosomal protein L57)
- ANTKMT (adenine nucleotide translocase lysine methyltransferase)
- DECR2 (2,4-dienoyl-CoA reductase 2)
- TMEM223 (transmembrane protein 223)
- NDUFV2 (NADH:ubiquinone oxidoreductase core subunit V2)
- OR2T27 (olfactory receptor family 2 subfamily T member 27)
- HPD (4-hydroxyphenylpyruvate dioxygenase)
- MRPL55 (mitochondrial ribosomal protein L55)
- C19orf53 (chromosome 19 open reading frame 53)
- MRPL41 (mitochondrial ribosomal protein L41)
- NOXA1 (NADPH oxidase activator 1)
- CHCHD10 (coiled-coil-helix-coiled-coil-helix domain containing 10)
- RNF5 (ring finger protein 5)
- MRPL23 (mitochondrial ribosomal protein L23)
- MAGIX (MAGI family member, X-linked)
- MRPL22 (mitochondrial ribosomal protein L22)
- HIGD2A (HIG1 hypoxia inducible domain family member 2A)
- TMEM205 (transmembrane protein 205)
- MSRB2 (methionine sulfoxide reductase B2)
- NDUFA3 (NADH:ubiquinone oxidoreductase subunit A3)
- OR6S1 (olfactory receptor family 6 subfamily S member 1)
- ASL (argininosuccinate lyase)
- NDUFA1 (NADH:ubiquinone oxidoreductase subunit A1)
- PAM16 (presequence translocase associated motor 16)
- METTL26 (methyltransferase like 26)
- PET100 (PET100 cytochrome c oxidase chaperone)
- COX5B (cytochrome c oxidase subunit 5B)
- C6orf136 (chromosome 6 open reading frame 136)
- NDUFB7 (NADH:ubiquinone oxidoreductase subunit B7)
- NDUFS8 (NADH:ubiquinone oxidoreductase core subunit S8)
- HGD (homogentisate 1,2-dioxygenase)
- PNKP (polynucleotide kinase 3'-phosphatase)
- ZNF787 (zinc finger protein 787)
- OR2T34 (olfactory receptor family 2 subfamily T member 34)
- ISOC2 (isochorismatase domain containing 2)
- OR2T7 (olfactory receptor family 2 subfamily T member 7 (gene/pseudogene))
- OR2Z1 (olfactory receptor family 2 subfamily Z member 1)
- C8G (complement C8 gamma chain)
- OR2F2 (olfactory receptor family 2 subfamily F member 2)
- COX6A1 (cytochrome c oxidase subunit 6A1)
- PRAMEF2 (PRAME family member 2)
- TRAPPC5 (trafficking protein particle complex subunit 5)
- ZNHIT1 (zinc finger HIT-type containing 1)
- MCRIP2 (MAPK regulated corepressor interacting protein 2)
